# ZNF649 (zinc finger protein 649)

Organism: Homo sapiens
Source: ChEA3, Enrichr query co-occurrence library
Content: the 300 genes that most often appear with the factor in gene lists submitted for enrichment analysis

Co-occurring genes (298):
EGR1, AURKB, ZNF615, LRIG1, ZNF577, NCOA3, ZNF614, HOOK2, BHLHE40, ZNF350, ZNF613, ARHGAP42, ZNF470, PXDN, SALL2, ZIK1, CHEK2, ZNF432, ZNF93, COLEC11, FZD9, TXNIP, ADM, ZIC2, DNMT3B,
GPM6B, ZNF616, HOOK1, ZNF253, PMEL, FOS, SERPINB8, ZNF90, ZNF850, ZNF585B, ZNF134, ZNF493, SLC2A3, ZNF486, VCAN, PMAIP1, TP53INP1, JUN, USP44, ZNF682, DDIT4, HELLS, ZNF551, ABCB1, FGF13,
NELL2, KIF5C, PKN1, ZNF300, ZNF91, JARID2, ID3, CRABP1, TET1, ENC1, CGNL1, ZIC3, SMIM29, ZNF141, RIPOR2, CXCR4, KIF1A, SEPHS1, SOX2, RBM47, KIT, AASS, ZNF681, ITM2C, PRSS8,
CERS4, TPM1, ZNF626, MT1X, ZNF420, ZNF528, SALL4, DDIT4L, FZR1, ZNF738, FZD7, SLC7A11, FNBP1L, ZNF85, BST2, RNF125, DDR2, ZSCAN10, SEMA6A, ZNF567, TENT5B, HERC5, ID1, POLR1G, DPYSL3,
PDPK1, ARRDC3, GPR19, CXADR, ZNF678, ZNF256, CA2, CECR2, GPC4, SHISA2, ZNF585A, ZNF772, ZNF43, CCND1, IFIT3, ENO2, MYO5C, LRATD2, ZNF254, ZNF680, NIBAN1, ZFP30, STC2, ZNF737, ZFP82,
DLEC1, PRICKLE1, PBX1, CENPF, SFRP2, RASL11B, FGFR1, ZNF701, ZNF544, POPDC1, CCL2, MYLIP, SLAIN1, IFIT2, ZNF100, ZNF345, SYT11, ZNF462, BCL11A, PLK2, SNTB1, ZNF480, ZNF260, GJA1, RHOBTB3,
SINHCAF, BAMBI, UGT8, ZNF667, ZNF880, ZNF813, CCN2, VSIG2, CDK6, ZFP42, MYH10, KLF6, ADAMTS1, ZNF718, ZNF675, JAG1, IRS2, SORL1, LONP1, CYP1B1, ZNF845, CHAF1B, GALNT3, POLR1B, APOC1,
IFITM1, GNG4, NRIP1, ZNF776, ZNF431, NLGN4X, ZNF320, RARRES2, LIN28B, MEF2C, ZNF331, ZNF107, ZNF572, KDR, TERF1, LEF1, NLRP2, ZSCAN18, CYP2S1, MEIS1, LGALS3BP, ZNF14, ETV5, ATF3, CHD6,
TRIB3, RORA, ALPL, SLC38A1, CBS, ZFP36L2, MAP7, ZNF506, FANCA, SERPINE2, RGS5, STOM, LSR, EFNB2, DPYSL2, RGS2, VASH2, ASNS, MAT2A, RHOU, NFKBIA, CARMIL1, POU5F1, EPCAM, ZNF529,
ZNF677, DHX15, CGN, BEND4, MN1, CNTNAP2, CADPS2, PHC1, NAP1L3, BEX2, SIRT1, MSH2, GDF15, FLNB, BUB1B, PRKCSH, PTPN13, RNF4, LRCH4, ZNF140, ZNF606, ZNF829, ZNF788P, BMP2, SEL1L3,
GPT2, PCDHB16, PIM2, TMSB15A, GNPDA1, PGF, MSH6, PPP2R2B, DUSP5, ZNF594, ZNF485, ZNF426, ZNF461, ZNF83, DTL, BNC2, ZFP36, PGM2L1, PLAU, MX1, DSC3, GLDC, SPRY2, PLAAT3, RAB17,
TFPI, WFDC2, PDE4B, SNRPN, TRIM71, JMY, FRAT2, HMGCS1, SLC18B1, SGK3, TMEM125, MTF2, LINGO1, SLC7A3, SRCAP, RPL39L, MAP1B, ALDH1A3, JADE1, BCAR3, ARRDC4, B3GNT2, LIMA1
